Organism: Bos taurus
Source: Gene Ontology annotations
Aspect: cellular component
Evidence codes: IBA biological aspect of ancestor; IEA electronic annotation

Genes annotated directly (4):
- CECR2 (CECR2 histone acetyl-lysine reader): part of, IEA; IBA
- LUZP1 (leucine zipper protein 1): part of, IEA
- SMARCA1 (SWI/SNF related, matrix associated, actin dependent regulator of chromatin, subfamily a, member 1): part of, IEA
- SMARCA5 (SWI/SNF related, matrix associated, actin dependent regulator of chromatin, subfamily a, member 5): part of, IEA

GO term: CERF complex
An ISWI complex that contains an ATPase subunit of the ISWI family (specifically SNF2L in mammals, which contain two ISWI homologs) and a CECR2 homolog. In mammals, CERF is involved in regulation of transcription from RNA polymerase II promoters.
Identifier: GO:0090537
Parent terms: is a ISWI-type complex
